Organism: Homo sapiens
Source: ChEA3 tissue library, urinary
Content: genes co-expressed with the factor in samples of this tissue

Co-expressed genes (300):
GBX2, ZNF574, ZNF703, ZNF598, PKD1P6, ADIPOR1P2, ESRRAP1, SCAF1, EEF1A1P2, PRR18, RBM20, CEP57L1P1, NBPF17P, SLC25A1P3, FKBP4P6, EIF4A1P7, BICC1, NXT1P1, RPL7AP73, GBP1P1, HMX1, GJD2, FOXO3B, NBPF13P, KSR1P1,
INSM1, HMGB1P48, AJM1, PKNOX2, AC002069.5, AC006538.4, RP11-2C24.5, CTD-2033A16.2, SKI, FAM90A14, HNRNPFP1, AC009299.5, RNPS1P1, RPS2P52, AC003006.7, TCF3, RP11-424C20.2, FEM1AP2, HMGB2P1, NPM1P14, DNAJB5P1, ACTBP8, RP11-710M11.1, TUBBP1, AC037459.4,
ZNF282, ARHGDIA, LRFN1, YY1, MBD3, RP11-41L14.1, GNG13, SMIM45, RP3-469D22.1, DUS3L, RPL4P5, CTB-33G10.1, FBXL19, TMEM240, RP11-90H3.1, RP6-186E3.1, CAPN15, RP11-296L22.7, SEPTIN7P4, AC002310.13, NHP2P2, RP11-166J5.1, RP11-552E4.2, GSC2, RPL5P7,
SEPTIN7P5, CHCHD2P6, PBX2P1, ZFP64P1, FSCN1P1, MKNK2P1, KRT18P42, RP5-827C21.1, LMTK1, CDC42SE1, FAM90A8, RP11-627K11.1, KRT18P17, RP5-1128N12.2, BHLHA9, PRR12, RPL7P54, RP11-356O22.4, CASKIN1, NUTF2P8, TBPL2, P2RY11, POM121L3P, AL050303.12, HSPA8P8,
ACTG1P16, RP11-395C17.1, AP000354.2, POM121L8P, AC012354.8, RP11-227D13.2, ZNF787, MAPK8IP2, RP1-309K20.6, RP11-713C19.2, CCT6P4, GAPDHP2, CTU1, RP11-296P7.4, FRMD8P1, ZNF807P, GUCA1B, HNRNPCL3, BCAR1P1, RP11-528A10.1, RP11-496I2.4, KRT18P25, METTL8P1, RP5-1107A17.2, FEM1AP1,
NF1P5, SAMD1, HOXA11, RPS2P6, RP11-361F15.5, PIEZO1P2, PRR7, RPL21P127, FOXB1, RPS2P45, RP11-274J15.2, RP11-561B11.1, EPHA8, RPSAP10, MAP3K10, GRIN3B, FAM90A5, KIF26A, RPL27AP5, ERICH3, AC098826.4, RP11-377D9.1, FCGR2A, CTD-2571E19.3, LPCAT2BP,
FAM90A9, PRELID3BP6, HOMER2P2, TUBB8P4, RP11-467L19.11, FAM171A2, NTN3, URB2, RP11-533F5.2, ANP32D, DRD4, ALG1L14P, PRRC2A, RP11-552O4.2, KCNJ18, LRP3, CIC, RP11-6K23.1, RP11-476M19.1, BCLAF1P1, XRCC6P2, MNX1, PAK4, PHF13, AC093698.1,
FAM90A3, SKOR1, RP5-837M10.1, DOT1L, GPSM1, UTF1, TBL3, KMT2B, RP11-261C10.8, RP11-405A12.1, NBPF25P, WBP1LP6, EEF1GP5, SH2B2, PGAM1P9, CICP20, MAP1S, FASTK, AC127383.1, RPL9P18, RSPH6A, SCAND3, GAPDHP1, TMEM200C, MRPS21P6,
PPP1R26P1, PROB1, RPS26P28, CERS1, FMN2, TNRC18P3, ISL2, AC092170.1, ATF4P4, KRT18P8, CBARP, RP11-125H8.1, ZC3H4, ATP1A3, AC090958.1, RPSAP46, ATP5F1AP3, PHB1P11, RP11-51L5.3, CCDC166, RP5-961K14.1, RP11-278L15.6, RP3-347M6.2, TCAF1P1, ARMC5,
AC129492.1, TIGD5, HNRNPA1P47, KRT8P13, HNRNPCL4, PGGT1BP2, NTF6A, EEF1A1P8, MAZ, ZXDA, FEV, FZD9, ADAT3, POLD1, H2AC3P, ZNF646, ZNF37CP, HERC2P10, GJC2, B3GALT6, MEX3B, RP11-366M4.1, PHB1P3, EIF4BP8, KIF4B,
POLRMTP1, MKRN4P, FBRSL1, MARK2P9, PELP1, DDX54, VRK3, CTD-2375G15.1, DUSP8, SETD1B, TLX3, FAM90A16, FHP1, TNRC18, RPL32P31, RP11-206P5.2, OSTF1P1, PPIAP25, RP11-463C8.4, TMEFF1, SPHAR, NOXO1, UBL4B, FRG2EP, AC011530.4,
FBXL14, RP11-274J2.1, SDK2, RP11-12D5.5, PAICSP6, CCT7P2, KCTD15, ZNF865, HOXD11, MED26, RPSAP4, CDC20P1, ZNF536, SOCS7, NKX2-4, RP11-578F21.10, TMEM201, RP11-83J16.1, RP3-337H4.6, RP11-261C10.7, NOC2L, IRF2BP1, EDC3, RP11-254A17.1, SUV39H1

Transcription factor: FOXD1 (forkhead box D1)
